# euchromatin

Organism: Gallus gallus
Source: Gene Ontology annotations
Aspect: cellular component
Evidence codes: IEA electronic annotation; ISS sequence or structural similarity

A dispersed and relatively uncompacted form of chromatin that is in a transcription-competent conformation.

Genes annotated directly (4):
- TRNP1 (TMF1-regulated nuclear protein 1): colocalizes with, IEA
- PSIP1 (PC4 and SFRS1 interacting protein 1): located in, ISS
- DNMT3A (DNA methyltransferase 3 alpha): located in, IEA; ISS PMID:12138111
- WDR61 (WD repeat domain 61): located in, IEA; ISS

Genes annotated directly: located in, IEA (28):
A0A8V0YHD2, AFF4, ALKBH1, BCAS3, CBX2, CBX3, CECR2, CTNNB1, CTR9, ESR1, EXOSC10, EXOSC3, EXOSC5, H1-0, HIF1A, ICE2, ID2, JUN, KMT2E, MYOD1, POU4F2, SETD5, SIRT1, TBP, TCF3,
TRIM24, TTC37, UHRF1

Identifier: GO:0000791
Synonyms: transcriptionally active chromatin
Parent terms: is a chromatin
